# ZNF526 (zinc finger protein 526)

Organism: Homo sapiens
Source: ChEA3, GTEx co-expression library
Content: the 300 genes whose expression follows the factor's most closely across GTEx samples

Co-expressed genes (300):
ZNF79, NME6, SLC7A6OS, GNL3L, GMEB1, ALKBH1, TTI2, ZNF581, SMARCAL1, ZC3H10, ZNF619, PATL1, BACC1, LSM12, SMG1P5, ISY1, TNPO3, WRAP53, BLOC1S4, INTS5, ZNF264, DHX8, MED6, PRPF18, SMCR8,
POLR1H, UTP14A, GNB1L, ZNF408, APBA3, ZSCAN22, CLP1, AFG2B, BCL2L12, USP39, CDC26, SPTY2D1, YARS2, CYREN, CRNKL1, ADPRM, CSTF1, PINX1, ZBTB24, CCDC71, TTC9C, IGF2R, NR2C2AP, PCGF1, RNF111,
SLC15A4, CDKAL1, PRMT5, RNF113A, ZNF557, TIRAP, ZNF490, TMPPE, BLOC1S5, ZNF143, ZNF668, ZNF805, RBM15, AGO2, TIMM29, INTS4, ABT1, KBTBD4, VTI1A, CCDC174, ZNF623, TYW2, MED1, SNRNP40, NKAP,
RAMAC, TAF12, SNW1, LENG1, POLH, GEMIN7, SAAL1, NOP14, ZNF398, HTRA2, PRPF4, SLC71A3P, POLR3C, MCPH1, PTCD1, WDCP, ZNF324B, NHEJ1, HPS6, ZNF669, NAIF1, CHTF8, BCDIN3D, TFIP11, ZNF586,
HGH1, WDR4, BUD13, PRICKLE3, ATG101, BRF2, PCBP1, TGS1, AP4E1, NUTM2B-AS1, ABRAXAS2, SMG1P3, GET4, RAB8A, SLC30A6, RBBP5, EIF3C, EFL1, RPUSD2, TOP3A, EXOSC3, TIGD5, GPATCH3, GCC1, BLOC1S3,
OXSR1, GTF2H2C, ATF1, DCLRE1B, MRPL9, RFC2, BORCS6, VIPAS39, MED18, ZNF383, SMNDC1, ZW10, C6orf47, FADD, FKBPL, EIF1AD, ZNF407, NSUN5, PRCC, NFATC3, BBC3, NUP37, STAG1, ZBTB2, DHX37,
PHF5A, TANGO6, METTL13, MYNN, USP10, FBXO48, PIAS1, PARS2, EXOSC1, NR2C2, HAPSTR1, NRM, WDR74, ZNF410, ZSCAN21, SCYL3, SHLD1, TOR1B, ZNF654, ZNF416, RRP36, MAD2L1BP, SCNM1, ZNF777, UBL7-DT,
ATG7, DGCR11, WASHC2C, GPATCH1, NRDE2, NOP10, APEX2, DDX28, SMG1P6, SLC16A3, MFAP1, ASB7, GATC, SMG8, RNF169, POLR3D, TTC27, CD99P1, CHMP6, RSL1D1, ZNF852, NOL10, PPAN, BYSL, ZNF282,
METTL25, RMC1, SART1, CCNK, NUBP1, CCDC22, ENTPD1-AS1, LSM2, EXO5, FIP1L1, LINC00910, ZNF81, CTCF, PPP1R18, TMEM39B, TMEM186, NOA1, BIN3, VMA12, DNTTIP1, CCDC97, CXorf38, MIF4GD, FBXO22, GPANK1,
CENPBD1P, UBOX5, CCDC134, THG1L, GPN1, DAXX, LRRC57, RPIA, BAX, TAMM41, RBL1, MCMBP, ZNF485, RIOK2, BFAR, ELOA-AS1, ZNF394, ZNF778, TOR1A, ANAPC1, SMG1P1, EFTUD2, C14orf93, MEMO1, DCLRE1C,
RPL13AP20, UBIAD1, WDR46, WDR70, ZNF155, SRBD1, ZNF830, CTU1, TOX4, BEX4, TTI1, ZMAT5, DEDD, GRWD1, RAF1, RHBDD1, HUS1, NKIRAS2, SWINGN, TMEM11, NOM1, INTS12, FCF1, TIPRL, CWC22,
PLIN3, MT-ATP8, TIGAR, MT-ND3, RAB35, SLC60A2, ZNF597, ALG11, TUT7, WAPL, ZNF438, TP53RK, MRM2, FBXL20, TCEANC, MGAT2, PPP4C, SH2B2, DYM, SLC16A1-AS1, FARS2, SHQ1, TMEM60, PALB2, BRMS1
